CALM3 (Homo sapiens): relations recorded in MSigDB transcription factor motif sets

CALM3 has its expression controlled by BPTF; HNF4A; JUN; KLF12; LEF1; LMO2; MAFG; MAX; MYB; MYC; MYOD1; NF1; NHLH1; REPIN1; RREB1; SP1; SP3; TCF3; TFCP2.